Disease: autosomal recessive intellectual developmental disorder 48
Species: Caenorhabditis elegans
Database: Alliance of Genome Resources disease annotations
Description: An autosomal recessive intellectual developmental disorder that has material basis in homozygous mutation in the SLC6A17 gene on chromosome 1p13.
Identifier: DOID:0081212
Synonyms: mental retardation, autosomal recessive 48; MRT48; PROGRESSIVE ESSENTIAL TREMOR-SPEECH IMPAIRMENT-FACIAL DYSMORPHISM-INTELLECTUAL DISABILITY-ABNORMAL BEHAVIOR SYNDROME; SLC6A17-RELATED CONDITION
Parent terms: is a autosomal recessive intellectual developmental disorder
Evidence codes: IEA electronic annotation

Associated genes (2):
- snf-10 (Transporter): implicated via orthology, IEA based on SLC6A17 (Hsa)
- snf-9 (Sodium-dependent nutrient amino acid transporter 1): implicated via orthology, IEA based on SLC6A17 (Hsa)
